GO term: positive regulation of chromosome condensation
Species: Drosophila melanogaster
Database: Gene Ontology annotations
Description: Any process that activates or increases the frequency, rate or extent of chromosome condensation.
Identifier: GO:1905821
Synonyms: positive regulation of eukaryotic chromosome condensation; positive regulation of nuclear chromosome condensation; up regulation of chromosome condensation; up regulation of eukaryotic chromosome condensation; up regulation of nuclear chromosome condensation; up-regulation of chromosome condensation
Parent terms: is a regulation of chromosome condensation; is a positive regulation of chromosome organization
Regulates: positively regulates chromosome condensation
Aspect: biological process
Evidence codes: NAS non-traceable author statement

Genes annotated directly (7):
- barr (barren): involved in, NAS PMID:34669718
- Cap-D2 (CAP-D2 condensin subunit): involved in, NAS PMID:34669718
- Cap-D3 (Chromosome associated protein D3): involved in, NAS PMID:34669718
- Cap-G (Chromosome associated protein G): involved in, NAS PMID:34669718
- Cap-H2 (Chromosome associated protein H2): involved in, NAS PMID:34669718
- glu (gluon): involved in, NAS PMID:34669718
- SMC2 (Structural maintenance of chromosomes 2): involved in, NAS PMID:34669718

Complexes and other annotated entities (2):
- Condensin I complex: involved in, NAS PMID:34669718
- Condensin II complex: involved in, NAS PMID:34669718
